Organism: Homo sapiens
Source: miEAA, miRPathDB KEGG mature

microRNAs (14):
hsa-miR-126-3p hsa-miR-1268a hsa-miR-185-5p hsa-miR-196b-5p hsa-miR-203a-3p hsa-miR-204-5p hsa-miR-211-5p hsa-miR-29c-3p hsa-miR-449a hsa-miR-4783-5p hsa-miR-490-5p hsa-miR-532-3p hsa-miR-542-5p hsa-miR-6867-5p

microRNA set: Amphetamine addiction
